hormone biosynthetic process
Arabidopsis thaliana, Gene Ontology annotations

The chemical reactions and pathways resulting in the formation of any hormone, naturally occurring substances secreted by specialized cells that affects the metabolism or behavior of other cells possessing functional receptors for the hormone.

Identifier: GO:0042446
Synonyms: hormone anabolism; hormone biosynthesis; hormone formation; hormone synthesis
Parent terms: is a biosynthetic process; is a hormone metabolic process
Child terms with annotated genes: cytokinin biosynthetic process (27); auxin biosynthetic process (27); melatonin biosynthetic process (4)
Aspect: biological process
Evidence codes: IBA biological aspect of ancestor

Genes annotated directly (1):
- AT3G13840 (GRAS family transcription factor): involved in, IBA

Further genes annotated to more specific terms (58):
AMI1, AO1, ASA1, ASB1, AT1G26220, AT1G58460, AT1G80360, AT3G30580, AT4G33800, AT4G35160, AT5G38790, CYP735A1, CYP735A2, CYP79B2, CYP79B3, CYP83B1, IAMT1, IPT1, IPT2, IPT3, IPT4, IPT5, IPT6, IPT7, IPT8,
LOG1, LOG2, LOG3, LOG4, LOG5, LOG6, LOG7, LOG8, LOG9, NIT1, NIT2, NSI, OMT1, SOB5, SOFL1, SOFL2, STM, SUR1, TAA1, TAR1, TAR2, TSB1, YUC1, YUC10, YUC11,
YUC2, YUC3, YUC4, YUC5, YUC6, YUC7, YUC8, YUC9
